pachygyria, microcephaly, developmental delay, and dysmorphic facies, with or without seizures
Homo sapiens, GenCC gene-disease validity submissions

Identifier: MONDO:0032893

Genes (1):
- TUBGCP2 (tubulin gamma complex component 2): limited (autosomal recessive, Ambry Genetics); strong (autosomal recessive, Labcorp Genetics (formerly Invitae)) PMID:30315573 PMID:31630790; strong (autosomal recessive, PanelApp Australia) PMID:31630790; strong (autosomal recessive, G2P) PMID:31630790
